Organism: Homo sapiens
Source: Probes & Drugs

Targets (9):
- AAK1 (AP2 associated kinase 1): inhibitor; biochemical pActivity 6.04
- CDC42BPG (CDC42 binding protein kinase gamma): inhibitor; biochemical pActivity 5.86
- CLK1 (CDC like kinase 1): inhibitor; biochemical pActivity 6.7
- CLK4 (CDC like kinase 4): inhibitor; biochemical pActivity 7.12
- CSNK2A1 (casein kinase 2 alpha 1): inhibitor; biochemical pActivity 6.42
- CSNK2A2 (casein kinase 2 alpha 2): inhibitor; biochemical pActivity 6.79
- CSNK2A3 (casein kinase 2 alpha 3): inhibitor; biochemical pActivity 6.42
- DYRK1A (dual specificity tyrosine phosphorylation regulated kinase 1A): inhibitor; biochemical pActivity 6.04
- NQO2 (N-ribosyldihydronicotinamide:quinone dehydrogenase 2): inhibitor; biochemical pActivity 5.83

Compound: RO4506918-000
